# NHR

Organism: Homo sapiens
Source: Signalink, ConsensusPathDB

Genes (49):
- AR (androgen receptor)
- ESR1 (estrogen receptor 1)
- ESR2 (estrogen receptor 2)
- ESRRA (estrogen related receptor alpha)
- ESRRB (estrogen related receptor beta)
- ESRRG (estrogen related receptor gamma)
- HNF4A (hepatocyte nuclear factor 4 alpha)
- HNF4G (hepatocyte nuclear factor 4 gamma)
- NR0B1 (nuclear receptor subfamily 0 group B member 1)
- NR0B2 (nuclear receptor subfamily 0 group B member 2)
- NR1D1 (nuclear receptor subfamily 1 group D member 1)
- NR1D2 (nuclear receptor subfamily 1 group D member 2)
- NR1H2 (nuclear receptor subfamily 1 group H member 2)
- NR1H3 (nuclear receptor subfamily 1 group H member 3)
- NR1H4 (nuclear receptor subfamily 1 group H member 4)
- NR1I2 (nuclear receptor subfamily 1 group I member 2)
- NR1I3 (nuclear receptor subfamily 1 group I member 3)
- NR2C1 (nuclear receptor subfamily 2 group C member 1)
- NR2C2 (nuclear receptor subfamily 2 group C member 2)
- NR2E1 (nuclear receptor subfamily 2 group E member 1)
- NR2E3 (nuclear receptor subfamily 2 group E member 3)
- NR2F1 (nuclear receptor subfamily 2 group F member 1)
- NR2F2 (nuclear receptor subfamily 2 group F member 2)
- NR2F6 (nuclear receptor subfamily 2 group F member 6)
- NR3C1 (nuclear receptor subfamily 3 group C member 1)
- NR3C2 (nuclear receptor subfamily 3 group C member 2)
- NR4A1 (nuclear receptor subfamily 4 group A member 1)
- NR4A2 (nuclear receptor subfamily 4 group A member 2)
- NR4A3 (nuclear receptor subfamily 4 group A member 3)
- NR5A1 (nuclear receptor subfamily 5 group A member 1)
- NR5A2 (nuclear receptor subfamily 5 group A member 2)
- NR6A1 (nuclear receptor subfamily 6 group A member 1)
- PGR (progesterone receptor)
- PPARA (peroxisome proliferator activated receptor alpha)
- PPARD (peroxisome proliferator activated receptor delta)
- PPARG (peroxisome proliferator activated receptor gamma)
- RARA (retinoic acid receptor alpha)
- RARB (retinoic acid receptor beta)
- RARG (retinoic acid receptor gamma)
- RORA (RAR related orphan receptor A)
- RORB (RAR related orphan receptor B)
- RORC (RAR related orphan receptor C)
- RXRA (retinoid X receptor alpha)
- RXRB (retinoid X receptor beta)
- RXRG (retinoid X receptor gamma)
- SMAD3 (SMAD family member 3)
- THRA (thyroid hormone receptor alpha)
- THRB (thyroid hormone receptor beta)
- VDR (vitamin D receptor)
